Organism: Homo sapiens
Source: Enrichr library Rummagene signatures
Set type: gene sets mined from supplementary tables of open-access papers
Resource: https://rummagene.com/

Labelled down (129):
- HAS2 (hyaluronan synthase 2)
- HMCN1 (hemicentin 1)
- ROBO1 (roundabout guidance receptor 1)
- MTMR4 (myotubularin related protein 4)
- SERPINA3 (serpin family A member 3)
- TMEM67 (transmembrane protein 67)
- MED9 (mediator complex subunit 9)
- GCNT2 (glucosaminyl (N-acetyl) transferase 2 (I blood group))
- MYOZ2 (myozenin 2)
- PGM1 (phosphoglucomutase 1)
- CXCL2 (C-X-C motif chemokine ligand 2)
- EPM2A (EPM2A glucan phosphatase, laforin)
- PLXNA2 (plexin A2)
- NPHP4 (nephrocystin 4)
- CRISPLD1 (cysteine rich secretory protein LCCL domain containing 1)
- TNFRSF19 (TNF receptor superfamily member 19)
- NREP (neuronal regeneration related protein)
- RAB38 (RAB38, member RAS oncogene family)
- TRIB2 (tribbles pseudokinase 2)
- AKAP12 (A-kinase anchoring protein 12)
- DNAJA4 (DnaJ heat shock protein family (Hsp40) member A4)
- STXBP1 (syntaxin binding protein 1)
- COPS8 (COP9 signalosome subunit 8)
- QTMAN (queuosine-tRNA mannosyltransferase)
- CXCL1 (C-X-C motif chemokine ligand 1)
- CSRP2 (cysteine and glycine rich protein 2)
- COBLL1 (cordon-bleu WH2 repeat protein like 1)
- PRTG (protogenin)
- KRIT1 (KRIT1 ankyrin repeat containing)
- ADAMTS3 (ADAM metallopeptidase with thrombospondin type 1 motif 3)
- MFAP3L (microfibril associated protein 3 like)
- SORBS1 (sorbin and SH3 domain containing 1)
- SPTBN1 (spectrin beta, non-erythrocytic 1)
- RAB28 (RAB28, member RAS oncogene family)
- FDFT1 (farnesyl-diphosphate farnesyltransferase 1)
- ZFAND6 (zinc finger AN1-type containing 6)
- LPAR6 (lysophosphatidic acid receptor 6)
- SERPINE2 (serpin family E member 2)
- PSG4 (pregnancy specific beta-1-glycoprotein 4)
- PPP2R1B (protein phosphatase 2 scaffold subunit Abeta)
- KCNS3 (potassium voltage-gated channel modifier subfamily S member 3)
- PSG3 (pregnancy specific beta-1-glycoprotein 3)
- SCCPDH (saccharopine dehydrogenase (putative))
- DOCK10 (dedicator of cytokinesis 10)
- TRPM8 (transient receptor potential cation channel subfamily M member 8)
- INCENP (inner centromere protein)
- PSG1 (pregnancy specific beta-1-glycoprotein 1)
- LRRD1 (leucine rich repeats and death domain containing 1)
- ZNF365 (zinc finger protein 365)
- PSG7 (pregnancy specific beta-1-glycoprotein 7)
- CSGALNACT1 (chondroitin sulfate N-acetylgalactosaminyltransferase 1)
- PLSCR1 (phospholipid scramblase 1)
- TMEM135 (transmembrane protein 135)
- NHSL1 (NHS like 1)
- BCAS3 (BCAS3 microtubule associated cell migration factor)
- ABCB5 (ATP binding cassette subfamily B member 5)
- BBS5 (Bardet-Biedl syndrome 5)
- LHFPL2 (LHFPL tetraspan subfamily member 2)
- QDPR (quinoid dihydropteridine reductase)
- TEX2 (testis expressed 2)
- ALDH1A1 (aldehyde dehydrogenase 1 family member A1)
- CEACAM1 (CEA cell adhesion molecule 1)
- SH3BP5 (SH3 domain binding protein 5)
- PLEKHA5 (pleckstrin homology domain containing A5)
- TRIM2 (tripartite motif containing 2)
- GRAMD1B (GRAM domain containing 1B)
- MTUS1 (microtubule associated scaffold protein 1)
- PPARGC1A (PPARG coactivator 1 alpha)
- IL16 (interleukin 16)
- PPP3CB (protein phosphatase 3 catalytic subunit beta)
- PEG10 (paternally expressed 10)
- PSG6 (pregnancy specific beta-1-glycoprotein 6)
- DEPDC1B (DEP domain containing 1B)
- CDKN3 (cyclin dependent kinase inhibitor 3)
- BCL2A1 (BCL2 related protein A1)
- LCP1 (lymphocyte cytosolic protein 1)
- VAV3 (vav guanine nucleotide exchange factor 3)
- TRIM9 (tripartite motif containing 9)
- GPRC5B (G protein-coupled receptor class C group 5 member B)
- WIPI1 (WD repeat domain, phosphoinositide interacting 1)
- MITF (melanocyte inducing transcription factor)
- ARHGEF3 (Rho guanine nucleotide exchange factor 3)
- MREG (melanoregulin)
- SLC26A4 (solute carrier family 26 member 4)
- ARMC9 (armadillo repeat containing 9)
- DNM3 (dynamin 3)
- SCFD2 (sec1 family domain containing 2)
- TCTA (T cell leukemia translocation altered)
- PSG8 (pregnancy specific beta-1-glycoprotein 8)
- TMCC2 (transmembrane and coiled-coil domain family 2)
- ANKFY1 (ankyrin repeat and FYVE domain containing 1)
- QPCT (glutaminyl-peptide cyclotransferase)
- GADL1 (GAD like acidic amino acid decarboxylase 1)
- CACNA1E (calcium voltage-gated channel subunit alpha1 E)
- CEACAM7 (CEA cell adhesion molecule 7)
- STK24 (serine/threonine kinase 24)
- RELT (RELT TNF receptor)
- SEC63 (SEC63 protein translocation regulator)
- CEACAM6 (CEA cell adhesion molecule 6)
- HFM1 (helicase for meiosis 1)
- RGS1 (regulator of G protein signaling 1)
- LONRF2 (LON peptidase N-terminal domain and ring finger 2)
- FOXC1 (forkhead box C1)
- DYNC1I1 (dynein cytoplasmic 1 intermediate chain 1)
- ACO1 (aconitase 1)
- CTNNB1 (catenin beta 1)
- PSG9 (pregnancy specific beta-1-glycoprotein 9)
- DCT (dopachrome tautomerase)
- NCALD (neurocalcin delta)
- ID2 (inhibitor of DNA binding 2)
- POPDC3 (popeye domain cAMP effector 3)
- TYR (tyrosinase)
- LBR (lamin B receptor)
- FZD1 (frizzled class receptor 1)
- SH3GL2 (SH3 domain containing GRB2 like 2, endophilin A1)
- EYA1 (EYA transcriptional coactivator and phosphatase 1)
- FAR2 (fatty acyl-CoA reductase 2)
- ASB4 (ankyrin repeat and SOCS box containing 4)
- PI15 (peptidase inhibitor 15)
- TMEM38B (transmembrane protein 38B)
- MDGA1 (MAM domain containing glycosylphosphatidylinositol anchor 1)
- CEACAM5 (CEA cell adhesion molecule 5)
- CD200 (CD200 molecule)
- PHACTR1 (phosphatase and actin regulator 1)
- CDC7 (cell division cycle 7)
- DESI2 (desumoylating isopeptidase 2)
- PLA2G4A (phospholipase A2 group IVA)
- ALDH3B2 (aldehyde dehydrogenase 3 family member B2)
- CXCL3 (C-X-C motif chemokine ligand 3)

Gene set: PMC8379183-41467 2021 25326 MOESM7 ESM.xlsx-3 Of 4 C R Peaks RNA Seq DOWN-Overlay Of Genes With 3 Of 4 C R Peaks And Downregulated In RNA Seq In siSALL4 Over siCtrl
Study: PMC8379183
